Organism: Caenorhabditis elegans
Source: WormEnrichr library Coexpression Predicted GO Cellular Component 2018
Set type: genes predicted for the term from their co-expression with genes already linked to it

Genes (74):
nasp-2, hsr-9, scc-1, ulp-2, rcor-1, aspm-1, sep-1, scc-2, met-2, mcm-4, ubq-1, hcp-4, apc-17, icp-1, pig-1, efl-1, npp-10, fcd-2, him-1, klp-19, mcm-2, smc-4, lex-1, npp-15, ani-1,
spd-5, plk-1, scc-3, apc-1, spt-5, top-2, sumv-1, wee-1.3, mes-4, dpy-28, pole-1, trr-1, hcf-1, smc-3, srgp-1, mut-7, sas-1, ama-1, pqn-59, ubr-5, hcp-6, bmk-1, emb-5, hcp-1, nmy-2,
mel-28, glp-1, tim-1, zyg-12, gon-4, dsh-2, lin-13, rga-3, zen-4, mre-11, dna-2, smc-6, atm-1, pold-1, zyg-9, sin-3, arid-1, sftb-1, hira-1, apr-1, prp-8, cyk-4, isw-1, phf-10

Gene set: chromatin (GO:0000785)
